regulation of type I interferon-mediated signaling pathway (GO:0060338)
Mus musculus, miEAA, GO Annotations indirect mature

microRNAs (8):
mmu-miR-465a-5p, mmu-miR-5135, mmu-miR-465c-5p, mmu-miR-362-3p, mmu-miR-329-3p, mmu-miR-465b-5p, mmu-miR-466i-3p, mmu-miR-1199-5p
